Organism: Mus musculus
Source: Gene Ontology annotations
Aspect: biological process
Evidence codes: IMP mutant phenotype

Genes annotated directly (1):
- Carmil1 (capping protein regulator and myosin 1 linker 1): involved in, IMP PMID:16054028

GO term: barbed-end actin filament uncapping
The removal of capping protein from the barbed (or plus) end of actin filaments to free the ends for addition, exchange or removal of further actin subunits.
Identifier: GO:0051638
Synonyms: barbed end actin filament uncapping; barbed end F-actin uncapping; barbed-end F-actin uncapping; plus end actin filament uncapping; plus end F-actin uncapping; plus-end actin filament uncapping
Parent terms: is a actin filament uncapping
